Organism: Homo sapiens
Source: miEAA, NPInter precursor

microRNAs (1):
- hsa-mir-6838

microRNA set: NONHSAG055388
